# Cortical visual impairment

Organism: Homo sapiens
Source: DisGeNET, curated associations
Class: Pathologic Function

Associated genes (5):
- RNF13 (ring finger protein 13): score 0.40; GENOMICS_ENGLAND; 1 papers
- PIGP (phosphatidylinositol glycan anchor biosynthesis class P): score 0.40; GENOMICS_ENGLAND; 1 papers
- FDFT1 (farnesyl-diphosphate farnesyltransferase 1): score 0.30; GENOMICS_ENGLAND; 1 papers
- VAMP2 (vesicle associated membrane protein 2): score 0.30; GENOMICS_ENGLAND; 1 papers
- TRAPPC4 (trafficking protein particle complex subunit 4): score 0.30; GENOMICS_ENGLAND; 1 papers

UMLS: C4048268
